rRNA import into mitochondrion
Macaca mulatta, Gene Ontology annotations

The process in which a rRNA, ribosomal ribonucleic acid, transported from the cytosol into the mitochondrial matrix.

Identifier: GO:0035928
Parent terms: is a RNA import into mitochondrion; is a rRNA transport
Aspect: biological process
Evidence codes: IBA biological aspect of ancestor; IEA electronic annotation

Genes annotated directly (4):
- TST (thiosulfate sulfurtransferase): involved in, IEA
- F6SPM3: involved in, IBA
- PNPT1 (polyribonucleotide nucleotidyltransferase 1): involved in, IEA
- MRPL18 (mitochondrial ribosomal protein L18): involved in, IBA
